Organism: Homo sapiens
Source: Harmonizome dataset Pathway Commons Protein-Protein Interactions
Set type: interacting protein
Association: protein-protein associations from low-throughput or high-throughput protein-protein interaction data
Measurement: association by data aggregation

Genes (5):
- TERF2IP (TERF2 interacting protein)
- PPP1R16A (protein phosphatase 1 regulatory subunit 16A)
- UBC (ubiquitin C)
- DDX24 (DEAD-box helicase 24)
- APP (amyloid beta precursor protein)

Set: IDO1
indoleamine 2,3-dioxygenase 1. This gene encodes indoleamine 2,3-dioxygenase (IDO) - a heme enzyme that catalyzes the first and rate-limiting step in tryptophan catabolism to N-formyl-kynurenine. This enzyme acts on multiple tryptophan substrates including D-tryptophan, L-tryptophan, 5-hydroxy-tryptophan, tryptamine, and serotonin. This enzyme is thought to play a role in a variety of pathophysiological processes such as antimicrobial and antitumor defense, neuropathology, immunoregulation, and antioxidant activity. Through its expression in dendritic cells, monocytes, and macrophages this enzyme modulates T-cell behavior by its peri-cellular catabolization of the essential amino acid tryptophan.[provided by RefSeq, Feb 2011] (NCBI Entrez Gene Database, 3620)
Link: http://www.ncbi.nlm.nih.gov/gene/3620
